cdna
Homo sapiens, Harmonizome dataset Phosphosite Textmining Biological Term Annotations

cDNA library is created from a mature mRNAs from eukaryotic cells with the use of an enzyme known as reverse transcriptase. (Experimental Factor Ontology, EFO_0004187)

Set type: biological term
Association: protein-biological term associations by occurrence of biological term in abstracts of publications describing phosphosite on protein
Measurement: association by text-mining

Genes (219):
KCNMA1, LTB4R, CTBP1, GHR, POLR2F, SPACA1, CDCA5, PCBP1, PDE4B, SIGLEC10, PEA15, TP53, AURKA, JAK2, GPM6A, NDUFS4, DYRK1A, RPS6KA1, LRATD1, STAT5A, ID2, XRCC6, MYL12B, POLR1G, MAPK8,
SH2B3, PRKCA, FANCG, SRC, CAMK2A, DLGAP5, RPS5, PRKCZ, ACP1, EEF2, PPP1R12A, TTK, INSR, SOX9, ERBB2, PIK3AP1, RPS6, SMAD2, MIP, IGF1R, CTTN, PTPN6, GRIN1, MAP2K4, LRP4,
CUL5, HMGA1, PLCG1, SYK, TRIP6, DES, CDK7, STX1A, ABCB1, PFKFB3, KIT, LILRB2, DPM1, CD300LB, ICAM1, FES, STAR, MAPK3, CAV1, MARCKS, TNFAIP1, CRIP2, PKD1, GAP43, MKNK1,
TBXA2R, BCL2L12, TFPT, PTK2, HCRTR1, UBA1, BRAF, UBE2A, KCNC3, SMAD3, EIF2S1, RGCC, CPEB1, STAT1, CSF1R, AANAT, EIF4E, MAPK1, EIF4G3, PRKD2, PPP1R17, LCP1, GRK5, CDC6, VASP,
WEE2, CDK2, IGFBP1, KCNQ1, GAB1, CD3G, MAP2K5, GSK3B, PRKAA2, ITGA6, STATH, ESR2, PLCG2, SPTAN1, RPS6KB1, DSPP, FHOD1, GABRB2, L1CAM, DSTN, PDGFRB, NOS2, TSPYL2, CNN1, VIM,
NME2, ESR1, SRSF5, CCNL2, IRS1, CSN1S2AP, ATR, PRKAB1, GOLGA3, AKT1, AQP2, CDCP1, RRAS, ITPR1, TH, BCKDK, WWTR1, PDGFRA, STMN1, YES1, NOS3, NUDC, PKN1, CD300LF, BAD,
SH2B2, SMC1A, EGFR, GFPT2, THOP1, STAT3, FCGR2B, TNNI3, CRYBA2, BCKDHA, SULT4A1, CHEK1, JUN, NHERF1, LCP2, BLM, GSTA4, RALGAPA2, SPI1, RB1, MPIG6B, RAP1GAP2, GNG12, TFRC, SLC9A1,
CEACAM1, CDK1, PTTG2, MAP4, MAPK6, RGS3, LASP1, MAPT, H3C1, RET, FADD, GRIA1, CREB1, BDKRB2, PECAM1, ACACA, STK24, SLK, CALD1, CLDN7, PLN, MCM3AP, EIF4EBP1, KCNE3, EPOR,
STK11, PRKAA1, ADRB2, PRKAB2, PILRA, PHKB, MAP2K6, CDKN1B, CNN3, POLDIP3, CD40, LMNA, IL9R, DOK2, CSF2RB, MYH9, YAP1, HSPB8, COL1A1
